Organism: Gallus gallus
Source: Gene Ontology annotations
Aspect: biological process
Evidence codes: IBA biological aspect of ancestor; IEA electronic annotation

Genes annotated directly: involved in, IEA (19):
- A0A8V0X304
- ASCL1 (achaete-scute family bHLH transcription factor 1)
- BLOC1S2 (biogenesis of lysosomal organelles complex 1 subunit 2)
- CFAP58 (cilia and flagella associated protein 58)
- DLL1 (delta like canonical Notch ligand 1)
- DTX3L (deltex E3 ubiquitin ligase 3L)
- DTX4 (deltex E3 ubiquitin ligase 4)
- GNPTAB (N-acetylglucosamine-1-phosphate transferase alpha and beta subunits)
- HOXD3 (homeobox D3)
- JAG1 (jagged canonical Notch ligand 1)
- JAG2 (jagged canonical Notch ligand 2)
- LOC121106446 (uncharacterized LOC121106446)
- MAML1 (mastermind like transcriptional coactivator 1)
- MAML2 (mastermind like transcriptional coactivator 2)
- MAML3 (mastermind like transcriptional coactivator 3)
- NOTCH2 (notch 2)
- NRARP (NOTCH-regulated ankyrin repeat protein)
- POFUT1 (protein O-fucosyltransferase 1)
- ZNF423 (zinc finger protein 423)

Genes annotated directly: involved in, IEA; IBA (4):
DLL4, DTX1, DTX2, NOTCH1

Genes annotated directly: involved in, IBA (9):
A0A8V0XME4, ADAM17, HES5B, HESC, MIB1, PSEN1, PSEN2, SORBS2, SUSD5

Genes annotated directly: involved in, IBA; IEA (7):
- HES1 (hes family bHLH transcription factor 1)
- LOC121107589 (uncharacterized LOC121107589)
- HEY1 (hes related family bHLH transcription factor with YRPW motif 1)
- HEYL (hes related family bHLH transcription factor with YRPW motif like)
- RBPJ (recombination signal binding protein for immunoglobulin kappa J region)
- ADAM10 (ADAM metallopeptidase domain 10)
- APH1B (aph-1 homolog B, gamma-secretase subunit)

GO term: Notch signaling pathway
The series of molecular signals initiated by an extracellular ligand binding to the receptor Notch on the surface of a target cell, and ending with the regulation of a downstream cellular process, e.g. transcription.
Identifier: GO:0007219
Synonyms: N signaling pathway; N signalling pathway; Notch receptor signaling pathway; Notch receptor signalling pathway; Notch signalling pathway; Notch-receptor signaling pathway
Parent terms: is a cell surface receptor signaling pathway
Child terms with annotated genes: positive regulation of transcription of Notch receptor target (4); Notch receptor processing, ligand-dependent (1); Notch signaling pathway involved in arterial endothelial cell fate commitment (1)
